glycogen storage disease Ic
Danio rerio, Alliance of Genome Resources disease annotations

A glycogen storage disease I that has material basis in homozygous or compound heterozygous mutation in the G6PT1 gene (SLC37A4), which encodes glucose-6-phosphate translocase, on chromosome 11q23. G6PT1 is also the site of the defect in glycogen storage disease Ib.

Identifier: DOID:0081331
Synonyms: GSD1C; GSD IC
Parent terms: is a autosomal recessive disease; is a glycogen storage disease I
Evidence codes: IEA electronic annotation

Associated genes (2):
- slc37a4b (solute carrier family 37 member 4b): implicated via orthology, IEA based on SLC37A4 (Hsa)
- slc37a4a (solute carrier family 37 member 4a): implicated via orthology, IEA based on SLC37A4 (Hsa)
